Organism: Homo sapiens
Source: Enrichr library Rare Diseases AutoRIF Gene Lists
Set type: genes associated with a disease
Resource: https://amp.pharm.mssm.edu/geneshot/

Genes (20):
FGFR3, TG, ACAN, SOX5, BMP4, SOX6, RUNX2, RUNX3, SOX2, TRIO, NPPB, SHOX, COL2A1, SOX3, IHH, BIK, SHOX2, SP2, SOX9, CCN2

Gene list: Langer mesomelic dysplasia
